Transcription factor: LBD18 (AT2G45420) (part 1 of 2)
Species: Arabidopsis thaliana
Database: AGRIS AtRegNet

DAP-seq targets, PMID 27203113 (4493):
4CL3, 4CL5, 5PTASE13, A/N-InvD, AAC2, AACT1, AAE15, AAE7, AAP5, ABA1, ABC4, ABCA11, ABCA4, ABCB12, ABCB2, ABCB28, ABCB6, ABCE2, ABCG18, ABCG25, ABCG7, ABCG8, ABCI11, ABCI19, ABCI21,
ABF4, ABI2, ABI3, ABO6, ACA.l, ACA1, ACA11, ACA4, ACA7, ACA8, ACBP3, ACD1, ACP4, ACS, ACS1, ACS5, ACT12, ACT4, ACX5, ACX6, ADC1, ADC2, ADT5, AFH14, AGC1.5,
AGC2-1, AGD1, AGD6, AGD7, AGK2, AGL19, AGO10, AGO2, AGO9, AGP16, AGP17, AGP18, AGP31, AGP5, AGT, AGT2, AGY1, AHG1, AHG2, AIB, AIF1, AIL5, AIR12, AIR3, AIR9,
AK-HSDH II, AKRP, AL2, AL6, ALDH2C4, ALE2, ALMT9, AMI1, AMK2, AMP1, AMY1, ANAC087, ANL2, AO1, AO4, AOC1, AOC4, AP4.3A, APEM9, APG5, APG8A, APL4, APRL5, APS3, APS4,
APY1, AR192, AR781, ARA-2, ARA12, ARABIDILLO-1, ARAD2, ARC5, ARF1, ARF10, ARF14, ARF16, ARF17, ARF9, ARG1, ARGOS, ARI8, ARIA, ARO1, ARP5, ARP7, ARPC4, ARPN, ARR11, ARR4,
AS2, ASE2, ASE3, ASG4, ASG7, ASG8, ASHR2, ASIL2, ASL9, ASML2, ASP3, ASP4, ASP5, ASPGA1, ASY2, AT-HF, AT-HSFA5, AT1G01115, AT1G01225, AT1G01260, AT1G01300, AT1G01310, AT1G01320, AT1G01453, AT1G01540,
AT1G01880, AT1G01980, AT1G02060, AT1G02330, AT1G02391, AT1G02540, AT1G02570, AT1G02650, AT1G02681, AT1G03050, AT1G03140, AT1G03150, AT1G03200, AT1G03220, AT1G03400, AT1G03440, AT1G03730, AT1G03890, AT1G04000, AT1G04030, AT1G04150, AT1G04210, AT1G04330, AT1G04360, AT1G04445,
AT1G04457, AT1G04500, AT1G04555, AT1G04645, AT1G04680, AT1G04700, AT1G04930, AT1G05020, AT1G05030, AT1G05040, AT1G05060, AT1G05135, AT1G05150, AT1G05205, AT1G05291, AT1G05370, AT1G05380, AT1G05440, AT1G05710, AT1G05835, AT1G05860, AT1G05894, AT1G05970, AT1G06002, AT1G06030,
AT1G06070, AT1G06170, AT1G06270, AT1G06690, AT1G06750, AT1G06923, AT1G06925, AT1G06980, AT1G07030, AT1G07135, AT1G07280, AT1G07330, AT1G07702, AT1G07920, AT1G07940, AT1G08170, AT1G08315, AT1G08530, AT1G08735, AT1G08760, AT1G09010, AT1G09130, AT1G09195, AT1G09280, AT1G09460,
AT1G09520, AT1G09620, AT1G09710, AT1G10020, AT1G10050, AT1G10140, AT1G10160, AT1G10320, AT1G10330, AT1G10390, AT1G10580, AT1G10660, AT1G10682, AT1G10690, AT1G10810, AT1G11070, AT1G11100, AT1G11175, AT1G11185, AT1G11360, AT1G11560, AT1G11700, AT1G11740, AT1G11850, AT1G11900,
AT1G11930, AT1G12000, AT1G12080, AT1G12230, AT1G12310, AT1G12340, AT1G12380, AT1G12500, AT1G12600, AT1G12800, AT1G12805, AT1G12830, AT1G12850, AT1G12990, AT1G13610, AT1G13750, AT1G13780, AT1G13830, AT1G13910, AT1G13930, AT1G13990, AT1G14230, AT1G14240, AT1G14250, AT1G14260,
AT1G14330, AT1G14345, AT1G14560, AT1G14570, AT1G14710, AT1G14780, AT1G14890, AT1G15140, AT1G15160, AT1G15240, AT1G15400, AT1G15430, AT1G15450, AT1G15470, AT1G15480, AT1G15670, AT1G15740, AT1G15800, AT1G15825, AT1G15830, AT1G15970, AT1G16000, AT1G16170, AT1G16270, AT1G16290,
AT1G16445, AT1G16480, AT1G16515, AT1G16770, AT1G17030, AT1G17160, AT1G17310, AT1G17430, AT1G17450, AT1G17680, AT1G17820, AT1G17940, AT1G18090, AT1G18120, AT1G18170, AT1G18270, AT1G18310, AT1G18340, AT1G18360, AT1G18382, AT1G18420, AT1G18470, AT1G18530, AT1G18560, AT1G18610,
AT1G18910, AT1G19060, AT1G19110, AT1G19190, AT1G19200, AT1G19230, AT1G19320, AT1G19330, AT1G19340, AT1G19370, AT1G19400, AT1G19430, AT1G19480, AT1G19490, AT1G19620, AT1G19690, AT1G20030, AT1G20060, AT1G20070, AT1G20110, AT1G20490, AT1G20500, AT1G20530, AT1G20540, AT1G20550,
AT1G20657, AT1G20870, AT1G20925, AT1G20940, AT1G20970, AT1G20990, AT1G21000, AT1G21350, AT1G21440, AT1G21580, AT1G21651, AT1G21740, AT1G22030, AT1G22190, AT1G22270, AT1G22350, AT1G22490, AT1G22540, AT1G22600, AT1G22610, AT1G22680, AT1G22810, AT1G22882, AT1G22910, AT1G23000,
AT1G23030, AT1G23040, AT1G23074, AT1G23100, AT1G23170, AT1G23201, AT1G23340, AT1G23390, AT1G23530, AT1G23560, AT1G23780, AT1G23980, AT1G24040, AT1G24050, AT1G24110, AT1G24140, AT1G24159, AT1G24250, AT1G24310, AT1G24350, AT1G25240, AT1G25390, AT1G25472, AT1G25530, AT1G26140,
AT1G26160, AT1G26218, AT1G26220, AT1G26410, AT1G26730, AT1G26921, AT1G26950, AT1G27040, AT1G27070, AT1G27090, AT1G27180, AT1G27210, AT1G27290, AT1G27540, AT1G27580, AT1G27880, AT1G27900, AT1G27930, AT1G28060, AT1G28140, AT1G28280, AT1G28307, AT1G28350, AT1G28395, AT1G28600,
AT1G28760, AT1G29020, AT1G29041, AT1G29140, AT1G29195, AT1G29465, AT1G29880, AT1G29960, AT1G30070, AT1G30130, AT1G30430, AT1G30455, AT1G30580, AT1G30630, AT1G30640, AT1G30700, AT1G30730, AT1G30757, AT1G30760, AT1G30780, AT1G30800, AT1G30880, AT1G31050, AT1G31090, AT1G31093,
AT1G31220, AT1G31460, AT1G31490, AT1G31690, AT1G31730, AT1G31750, AT1G31790, AT1G31835, AT1G32120, AT1G32172, AT1G32190, AT1G32220, AT1G32250, AT1G32360, AT1G32385, AT1G32390, AT1G32690, AT1G32700, AT1G32710, AT1G32740, AT1G32810, AT1G32860, AT1G32910, AT1G32970, AT1G33090,
AT1G33220, AT1G33230, AT1G33420, AT1G33590, AT1G33760, AT1G33770, AT1G33813, AT1G33970, AT1G34110, AT1G34160, AT1G34270, AT1G34300, AT1G34570, AT1G35110, AT1G35120, AT1G35220, AT1G35255, AT1G35333, AT1G35420, AT1G35560, AT1G35760, AT1G36060, AT1G36078, AT1G36730, AT1G36732,
AT1G36950, AT1G36980, AT1G37999, AT1G38185, AT1G42410, AT1G42480, AT1G42525, AT1G42570, AT1G43150, AT1G43575, AT1G43580, AT1G43630, AT1G43997, AT1G44080, AT1G44224, AT1G44414, AT1G44740, AT1G44790, AT1G44835, AT1G45150, AT1G45165, AT1G45231, AT1G45332, AT1G45545, AT1G46912,
AT1G47300, AT1G47330, AT1G47480, AT1G47800, AT1G47860, AT1G47900, AT1G47980, AT1G48360, AT1G48405, AT1G48580, AT1G48890, AT1G48950, AT1G48960, AT1G49020, AT1G49060, AT1G49245, AT1G49330, AT1G49490, AT1G49570, AT1G49580, AT1G49640, AT1G49650, AT1G49800, AT1G49840, AT1G49850,
AT1G50020, AT1G50130, AT1G50190, AT1G50220, AT1G50380, AT1G50510, AT1G50660, AT1G50740, AT1G50750, AT1G50970, AT1G51120, AT1G51310, AT1G51350, AT1G51540, AT1G51580, AT1G51650, AT1G51670, AT1G51810, AT1G51870, AT1G51910, AT1G52140, AT1G52565, AT1G52720, AT1G52905, AT1G52910,
AT1G53233, AT1G53370, AT1G53540, AT1G53620, AT1G53630, AT1G53645, AT1G53770, AT1G53970, AT1G54320, AT1G54450, AT1G54650, AT1G54660, AT1G54840, AT1G54923, AT1G55030, AT1G55200, AT1G55690, AT1G55790, AT1G55820, AT1G55890, AT1G56020, AT1G56180, AT1G56210, AT1G56290, AT1G56423,
AT1G56520, AT1G57600, AT1G57620, AT1G57860, AT1G58150, AT1G58248, AT1G58310, AT1G59660, AT1G59740, AT1G59780, AT1G59850, AT1G59860, AT1G59910, AT1G59960, AT1G59970, AT1G60075, AT1G60110, AT1G60120, AT1G60200, AT1G60370, AT1G60630, AT1G60750, AT1G60770, AT1G60890, AT1G61150,
AT1G61170, AT1G61480, AT1G61667, AT1G61830, AT1G62030, AT1G62050, AT1G62420, AT1G62480, AT1G62500, AT1G62510, AT1G62770, AT1G62850, AT1G63040, AT1G63240, AT1G63600, AT1G63750, AT1G63770, AT1G63980, AT1G64107, AT1G64190, AT1G64320, AT1G64380, AT1G64405, AT1G64430, AT1G64450,
AT1G64500, AT1G64530, AT1G64572, AT1G64600, AT1G64700, AT1G64820, AT1G64880, AT1G65010, AT1G65030, AT1G65070, AT1G65270, AT1G65280, AT1G65365, AT1G66070, AT1G66245, AT1G66450, AT1G66460, AT1G66480, AT1G66490, AT1G66620, AT1G66820, AT1G66850, AT1G66890, AT1G66930, AT1G67050,
AT1G67120, AT1G67510, AT1G67530, AT1G67570, AT1G67580, AT1G67610, AT1G67750, AT1G67760, AT1G67860, AT1G67865, AT1G67910, AT1G67930, AT1G68030, AT1G68200, AT1G68238, AT1G68340, AT1G68360, AT1G68380, AT1G68390, AT1G68400, AT1G68420, AT1G68440, AT1G68580, AT1G68850, AT1G68872,
AT1G68980, AT1G69210, AT1G69430, AT1G69510, AT1G69587, AT1G69900, AT1G69910, AT1G70130, AT1G70270, AT1G70360, AT1G70518, AT1G70550, AT1G70570, AT1G70581, AT1G70620, AT1G70750, AT1G71020, AT1G71070, AT1G71170, AT1G71460, AT1G71500, AT1G71950, AT1G71970, AT1G72010, AT1G72170,
AT1G72180, AT1G72250, AT1G72620, AT1G72740, AT1G72790, AT1G72800, AT1G72840, AT1G72855, AT1G73020, AT1G73050, AT1G73110, AT1G73230, AT1G73240, AT1G73340, AT1G73530, AT1G73630, AT1G73710, AT1G73740, AT1G73810, AT1G73885, AT1G73970, AT1G73980, AT1G74070, AT1G74330, AT1G74410,
AT1G74490, AT1G74680, AT1G74750, AT1G74800, AT1G74820, AT1G74940, AT1G75000, AT1G75140, AT1G75150, AT1G75163, AT1G75210, AT1G75230, AT1G75261, AT1G75340, AT1G75580, AT1G75640, AT1G75650, AT1G75800, AT1G75810, AT1G76240, AT1G76360, AT1G76510, AT1G76940, AT1G76965, AT1G77060,
AT1G77090, AT1G77095, AT1G77200, AT1G77270, AT1G77280, AT1G77500, AT1G77530, AT1G77580, AT1G77620, AT1G77700, AT1G77765, AT1G77800, AT1G77830, AT1G77840, AT1G78010, AT1G78020, AT1G78110, AT1G78230, AT1G78450, AT1G78640, AT1G78810, AT1G78820, AT1G78990, AT1G79020, AT1G79120,
AT1G79190, AT1G79420, AT1G79470, AT1G79520, AT1G79540, AT1G79630, AT1G79660, AT1G79770, AT1G79870, AT1G79950, AT1G80060, AT1G80120, AT1G80130, AT1G80245, AT1G80280, AT1G80380, AT1G80440, AT1G80580, AT1G80620, AT1G80630, AT1G80850, AT1G80870, AT2G01008, AT2G01023, AT2G01050,
AT2G01080, AT2G01130, AT2G01410, AT2G01510, AT2G01610, AT2G01755, AT2G01780, AT2G01818, AT2G01820, AT2G02570, AT2G02970, AT2G03110, AT2G03140, AT2G03180, AT2G03360, AT2G03410, AT2G03460, AT2G03550, AT2G03565, AT2G03910, AT2G04020, AT2G04090, AT2G04100, AT2G04150, AT2G04170,
AT2G04190, AT2G04280, AT2G04480, AT2G04490, AT2G04510, AT2G04850, AT2G04852, AT2G05120, AT2G05160, AT2G05320, AT2G05441, AT2G05510, AT2G05540, AT2G05790, AT2G05920, AT2G05980, AT2G06870, AT2G06950, AT2G07687, AT2G07704, AT2G07711, AT2G07760, AT2G07806, AT2G07811, AT2G07880,
AT2G08986, AT2G09800, AT2G10120, AT2G10530, AT2G10605, AT2G10950, AT2G10990, AT2G11630, AT2G11820, AT2G11890, AT2G12083, AT2G12170, AT2G12190, AT2G12330, AT2G12462, AT2G13115, AT2G13143, AT2G13980, AT2G14095, AT2G14550, AT2G14878, AT2G15420, AT2G16200, AT2G16230, AT2G16360,
AT2G16460, AT2G16490, AT2G16630, AT2G16750, AT2G16835, AT2G16900, AT2G16980, AT2G17020, AT2G17030, AT2G17055, AT2G17060, AT2G17110, AT2G17410, AT2G17525, AT2G17630, AT2G17650, AT2G17660, AT2G17670, AT2G17680, AT2G17740, AT2G17787, AT2G17880, AT2G17930, AT2G17960, AT2G18070,
AT2G18100, AT2G18340, AT2G18670, AT2G18830, AT2G18840, AT2G18900, AT2G18980, AT2G19000, AT2G19100, AT2G19200, AT2G19230, AT2G19260, AT2G19280, AT2G19290, AT2G19310, AT2G19610, AT2G19700, AT2G19710, AT2G19780, AT2G19806, AT2G19910, AT2G19970, AT2G20010, AT2G20050, AT2G20100,
AT2G20230, AT2G20350, AT2G20500, AT2G20550, AT2G20560, AT2G20590, AT2G20690, AT2G20780, AT2G20835, AT2G20950, AT2G20970, AT2G21160, AT2G21300, AT2G21340, AT2G21380, AT2G21860, AT2G21980, AT2G22200, AT2G22360, AT2G22425, AT2G22590, AT2G22660, AT2G22730, AT2G22760, AT2G22790,
AT2G22900, AT2G23060, AT2G23093, AT2G23171, AT2G23300, AT2G23450, AT2G23520, AT2G23540, AT2G23820, AT2G23860, AT2G24255, AT2G24310, AT2G24320, AT2G24330, AT2G24550, AT2G24580, AT2G24600, AT2G24660, AT2G24750, AT2G24755, AT2G24760, AT2G24945, AT2G25130, AT2G25200, AT2G25380,
AT2G25409, AT2G25430, AT2G25460, AT2G25520, AT2G25530, AT2G25590, AT2G25650, AT2G25730, AT2G25790, AT2G25870, AT2G25910, AT2G25920, AT2G25970, AT2G26130, AT2G26135, AT2G26440, AT2G26450, AT2G26690, AT2G27160, AT2G27180, AT2G27240, AT2G27285, AT2G27310, AT2G27390, AT2G27480,
AT2G27580, AT2G28040, AT2G28360, AT2G28390, AT2G28400, AT2G28410, AT2G28490, AT2G28510, AT2G28625, AT2G28720, AT2G29040, AT2G29510, AT2G29590, AT2G29670, AT2G30032, AT2G30060, AT2G30270, AT2G30300, AT2G30320, AT2G30350, AT2G30362, AT2G30460, AT2G30480, AT2G30505, AT2G30560,
AT2G30690, AT2G30720, AT2G30780, AT2G31018, AT2G31130, AT2G31410, AT2G31460, AT2G31520, AT2G31585, AT2G31590, AT2G31730, AT2G31810, AT2G31985, AT2G31990, AT2G32040, AT2G32150, AT2G32240, AT2G32380, AT2G32450, AT2G32560, AT2G32785, AT2G32910, AT2G33250, AT2G33280, AT2G33300,
AT2G33350, AT2G33360, AT2G33410, AT2G33420, AT2G33430, AT2G33550, AT2G33660, AT2G33680, AT2G33840, AT2G33847, AT2G33855, AT2G33910, AT2G34020, AT2G34040, AT2G34060, AT2G34224, AT2G34340, AT2G34510, AT2G34610, AT2G34810, AT2G34910, AT2G34930, AT2G34990, AT2G35120, AT2G35155,
AT2G35290, AT2G35460, AT2G35470, AT2G35490, AT2G35540, AT2G35580, AT2G35640, AT2G35859, AT2G35900, AT2G36026, AT2G36030, AT2G36090, AT2G36130, AT2G36220, AT2G36240, AT2G36300, AT2G36320, AT2G36510, AT2G36570, AT2G36580, AT2G36700, AT2G36885, AT2G37100, AT2G37150, AT2G37230,
AT2G37240, AT2G37400, AT2G37470, AT2G37510, AT2G37650, AT2G37690, AT2G37730, AT2G37840, AT2G37975, AT2G38000, AT2G38070, AT2G38090, AT2G38152, AT2G38330, AT2G38480, AT2G38690, AT2G38870, AT2G39100, AT2G39620, AT2G39710, AT2G39750, AT2G39980, AT2G40085, AT2G40130, AT2G40240,
AT2G40280, AT2G40400, AT2G40480, AT2G40620, AT2G40700, AT2G40925, AT2G41231, AT2G41550, AT2G41710, AT2G41750, AT2G41830, AT2G41905, AT2G41970, AT2G42140, AT2G42150, AT2G42220, AT2G42340, AT2G42485, AT2G42660, AT2G42760, AT2G42990, AT2G43180, AT2G43235, AT2G43280, AT2G43310,
AT2G43540, AT2G43550, AT2G43590, AT2G43700, AT2G43770, AT2G43800, AT2G43865, AT2G43880, AT2G43960, AT2G43990, AT2G44030, AT2G44130, AT2G44340, AT2G44420, AT2G44430, AT2G44530, AT2G44578, AT2G44580, AT2G44581, AT2G44600, AT2G44830, AT2G44940, AT2G45060, AT2G45135, AT2G45260,
AT2G45530, AT2G45540, AT2G45590, AT2G45610, AT2G45620, AT2G45630, AT2G45700, AT2G45810, AT2G45840, AT2G45870, AT2G46140, AT2G46200, AT2G46250, AT2G46380, AT2G46495, AT2G46520, AT2G46620, AT2G46630, AT2G46735, AT2G46900, AT2G46940, AT2G47010, AT2G47050, AT2G47390, AT2G47660,
AT2G47680, AT2G47740, AT2G47870, AT2G47880, AT2G47895, AT2G47970, AT2G48080, AT3G01430, AT3G01490, AT3G01516, AT3G01570, AT3G01590, AT3G01630, AT3G01750, AT3G01800, AT3G01880, AT3G01890, AT3G02010, AT3G02060, AT3G02120, AT3G02242, AT3G02250, AT3G02370, AT3G02400, AT3G02590,
AT3G02670, AT3G02700, AT3G02750, AT3G02760, AT3G02890, AT3G03010, AT3G03140, AT3G03456, AT3G03510, AT3G03680, AT3G03702, AT3G03770, AT3G03776, AT3G04050, AT3G04140, AT3G04350, AT3G04600, AT3G04640, AT3G04900, AT3G04903, AT3G04920, AT3G04930, AT3G05060, AT3G05152, AT3G05160,
AT3G05165, AT3G05220, AT3G05230, AT3G05470, AT3G05510, AT3G05570, AT3G05670, AT3G05937, AT3G05975, AT3G06130, AT3G06180, AT3G06330, AT3G06335, AT3G06340, AT3G06460, AT3G06470, AT3G06570, AT3G06670, AT3G06710, AT3G06750, AT3G06780, AT3G07030, AT3G07080, AT3G07150, AT3G07180,
AT3G07185, AT3G07195, AT3G07200, AT3G07210, AT3G07230, AT3G07250, AT3G07300, AT3G07320, AT3G07340, AT3G07350, AT3G07400, AT3G07500, AT3G07540, AT3G07640, AT3G07670, AT3G07700, AT3G07930, AT3G08030, AT3G08640, AT3G08670, AT3G08750, AT3G08910, AT3G08920, AT3G09000, AT3G09030,
AT3G09040, AT3G09060, AT3G09080, AT3G09280, AT3G09310, AT3G09320, AT3G09430, AT3G09550, AT3G09620, AT3G09630, AT3G09730, AT3G09760, AT3G09980, AT3G10035, AT3G10210, AT3G10300, AT3G10350, AT3G10405, AT3G10510, AT3G10590, AT3G10720, AT3G10760, AT3G10810, AT3G10845, AT3G10930,
AT3G11110, AT3G11130, AT3G11250, AT3G11280, AT3G11325, AT3G11380, AT3G11402, AT3G11590, AT3G11640, AT3G11690, AT3G11870, AT3G11890, AT3G11990, AT3G12010, AT3G12012, AT3G12130, AT3G12143, AT3G12420, AT3G12430, AT3G12440, AT3G12460, AT3G12587, AT3G12590, AT3G12840, AT3G12870,
AT3G12900, AT3G12970, AT3G13062, AT3G13140, AT3G13275, AT3G13370, AT3G13650, AT3G13670, AT3G13672, AT3G13882, AT3G13898, AT3G13940, AT3G13965, AT3G13980, AT3G14060, AT3G14067, AT3G14320, AT3G14390, AT3G14480, AT3G14780, AT3G15010, AT3G15090, AT3G15140, AT3G15300, AT3G15490,
AT3G15520, AT3G15550, AT3G15680, AT3G15830, AT3G15909, AT3G16120, AT3G16160, AT3G16230, AT3G16280, AT3G16350, AT3G16415, AT3G16560, AT3G16660, AT3G16850, AT3G16940, AT3G16990, AT3G17090, AT3G17120, AT3G17290, AT3G17830, AT3G17845, AT3G17850, AT3G17920, AT3G17950, AT3G18050,
AT3G18170, AT3G18180, AT3G18190, AT3G18300, AT3G18360, AT3G18570, AT3G18930, AT3G18940, AT3G19020, AT3G19035, AT3G19055, AT3G19100, AT3G19320, AT3G19615, AT3G19620, AT3G19690, AT3G19800, AT3G19850, AT3G19920, AT3G20015, AT3G20300, AT3G20510, AT3G20640, AT3G20850, AT3G20890,
AT3G21100, AT3G21300, AT3G21371, AT3G21610, AT3G21620, AT3G21660, AT3G21690, AT3G22072, AT3G22275, AT3G22410, AT3G22430, AT3G22540, AT3G22550, AT3G22670, AT3G22910, AT3G22968, AT3G22970, AT3G23200, AT3G23350, AT3G23690, AT3G23760, AT3G23840, AT3G23950, AT3G23960, AT3G24030,
AT3G24040, AT3G24080, AT3G24120, AT3G24240, AT3G24480, AT3G24506, AT3G24690, AT3G24710, AT3G24730, AT3G24740, AT3G24790, AT3G24850, AT3G25400, AT3G25590, AT3G25610, AT3G25700, AT3G25790, AT3G25840, AT3G25950, AT3G26110, AT3G26115, AT3G26490, AT3G26730, AT3G26820, AT3G26855,
AT3G27040, AT3G27090, AT3G27150, AT3G27220, AT3G27290, AT3G27320, AT3G27416, AT3G27520, AT3G27600, AT3G27997, AT3G28520, AT3G28830, AT3G28880, AT3G29060, AT3G29070, AT3G29180, AT3G29187, AT3G29580, AT3G29635, AT3G29786, AT3G30120, AT3G30335, AT3G30380, AT3G30838, AT3G30849,
AT3G31023, AT3G31390, AT3G31940, AT3G31960, AT3G32047, AT3G32050, AT3G32930, AT3G33055, AT3G33058, AT3G33172, AT3G41761, AT3G41979, AT3G42052, AT3G42360, AT3G42656, AT3G42660, AT3G43095, AT3G43250, AT3G43670, AT3G43710, AT3G43750, AT3G43760, AT3G44150, AT3G44264, AT3G44410,
AT3G44450, AT3G44610, AT3G44630, AT3G44640, AT3G44704, AT3G44755, AT3G44784, AT3G44830, AT3G44960, AT3G45160, AT3G45260, AT3G45460, AT3G45560, AT3G45620, AT3G45720, AT3G46240, AT3G46370, AT3G46570, AT3G46810, AT3G46840, AT3G46960, AT3G47490, AT3G47530, AT3G47610, AT3G47800,
AT3G47830, AT3G47840, AT3G47890, AT3G47910, AT3G48195, AT3G48240, AT3G48380, AT3G48390, AT3G48425, AT3G48490, AT3G48510, AT3G48515, AT3G48660, AT3G48770, AT3G48950, AT3G48980, AT3G49350, AT3G49370, AT3G49540, AT3G49668, AT3G49800, AT3G49880, AT3G49890, AT3G50130, AT3G50150,
AT3G50160, AT3G50290, AT3G50300, AT3G50340, AT3G50420, AT3G50570, AT3G50590, AT3G50640, AT3G50650, AT3G50755, AT3G50764, AT3G50790, AT3G50845, AT3G50990, AT3G51250, AT3G51290, AT3G51320, AT3G51620, AT3G51870, AT3G51990, AT3G52050, AT3G52105, AT3G52260, AT3G52460, AT3G52500,
AT3G52530, AT3G52565, AT3G52620, AT3G52730, AT3G52800, AT3G52860, AT3G52960, AT3G52980, AT3G53040, AT3G53310, AT3G53320, AT3G53365, AT3G53400, AT3G53402, AT3G53580, AT3G53590, AT3G53830, AT3G53950, AT3G53980, AT3G53990, AT3G54040, AT3G54160, AT3G54210, AT3G54366, AT3G54470,
AT3G54680, AT3G54740, AT3G54940, AT3G55160, AT3G55390, AT3G55420, AT3G55430, AT3G55690, AT3G55780, AT3G55820, AT3G55840, AT3G56270, AT3G56300, AT3G56460, AT3G56680, AT3G56810, AT3G56930, AT3G57010, AT3G57020, AT3G57120, AT3G57210, AT3G57220, AT3G57400, AT3G57500, AT3G57590,
AT3G57620, AT3G57680, AT3G57790, AT3G57810, AT3G57830, AT3G57890, AT3G57965, AT3G58050, AT3G58220, AT3G58430, AT3G58520, AT3G58630, AT3G58660, AT3G58760, AT3G58930, AT3G59020, AT3G59040, AT3G59052, AT3G59110, AT3G59120, AT3G59190, AT3G59290, AT3G59430, AT3G59460, AT3G59650,
AT3G59710, AT3G59740, AT3G59750, AT3G59850, AT3G59940, AT3G60090, AT3G60110, AT3G60150, AT3G60200, AT3G60260, AT3G60300, AT3G60318, AT3G60320, AT3G60370, AT3G60380, AT3G60480, AT3G60540, AT3G60660, AT3G60730, AT3G60850, AT3G60860, AT3G60897, AT3G60910, AT3G60920, AT3G60935,
AT3G60972, AT3G61020, AT3G61090, AT3G61260, AT3G61280, AT3G61490, AT3G61550, AT3G61680, AT3G61810, AT3G61820, AT3G61920, AT3G62010, AT3G62060, AT3G62160, AT3G62260, AT3G62570, AT3G62590, AT3G62850, AT3G63090, AT3G63270, AT3G63290, AT3G63340, AT4G00040, AT4G00160, AT4G00390,
AT4G00530, AT4G00560, AT4G00752, AT4G00840, AT4G00870, AT4G00890, AT4G00895, AT4G01110, AT4G01130, AT4G01230, AT4G01515, AT4G01730, AT4G01870, AT4G01975, AT4G02055, AT4G02090, AT4G02100, AT4G02120, AT4G02480, AT4G02540, AT4G02655, AT4G02660, AT4G02820, AT4G02900, AT4G02940,
AT4G03010, AT4G03100, AT4G03115, AT4G03150, AT4G03230, AT4G03420, AT4G03440, AT4G03443, AT4G03450, AT4G03620, AT4G03630, AT4G03635, AT4G04150, AT4G04221, AT4G04480, AT4G04760, AT4G05018, AT4G05070, AT4G05150, AT4G05160, AT4G05380, AT4G05490, AT4G05497, AT4G05616, AT4G06487,
AT4G06568, AT4G06608, AT4G06700, AT4G06748, AT4G07408, AT4G07521, AT4G08030, AT4G08351, AT4G08820, AT4G08830, AT4G08895, AT4G08940, AT4G08960, AT4G08990, AT4G09100, AT4G09150, AT4G09450, AT4G09700, AT4G09830, AT4G09870, AT4G09965, AT4G10010, AT4G10060, AT4G10130, AT4G10201,
AT4G10320, AT4G10490, AT4G10540, AT4G10596, AT4G10810, AT4G10925, AT4G11175, AT4G11211, AT4G11230, AT4G11300, AT4G11390, AT4G11670, AT4G11745, AT4G11750, AT4G11990, AT4G12005, AT4G12010, AT4G12130, AT4G12275, AT4G12450, AT4G12640, AT4G12680, AT4G12980, AT4G13000, AT4G13100,
AT4G13150, AT4G13265, AT4G13490, AT4G13505, AT4G13611, AT4G13690, AT4G13710, AT4G13800, AT4G13840, AT4G13960, AT4G13996, AT4G14230, AT4G14240, AT4G14380, AT4G14385, AT4G14390, AT4G14470, AT4G14620, AT4G14622, AT4G14720, AT4G14970, AT4G14990, AT4G15020, AT4G15160, AT4G15430,
AT4G15450, AT4G15520, AT4G15620, AT4G15640, AT4G15650, AT4G15715, AT4G15720, AT4G15960, AT4G15980, AT4G16060, AT4G16140, AT4G16490, AT4G16640, AT4G16660, AT4G16748, AT4G16765, AT4G16810, AT4G16970, AT4G16980, AT4G17085, AT4G17280, AT4G17390, AT4G17430, AT4G17440, AT4G17680,
AT4G17800, AT4G17840, AT4G17900, AT4G17940, AT4G17975, AT4G17990, AT4G18282, AT4G18450, AT4G18570, AT4G18596, AT4G18630, AT4G18660, AT4G18920, AT4G18950, AT4G19090, AT4G19150, AT4G19160, AT4G19180, AT4G19190, AT4G19220, AT4G19380, AT4G19390, AT4G19430, AT4G19450, AT4G19452,
AT4G19510, AT4G19610, AT4G19620, AT4G19720, AT4G19730, AT4G19770, AT4G20040, AT4G20320, AT4G20390, AT4G20450, AT4G20820, AT4G20830, AT4G20920, AT4G21060, AT4G21420, AT4G21437, AT4G21500, AT4G21620, AT4G21902, AT4G21910, AT4G21926, AT4G22000, AT4G22030, AT4G22066, AT4G22110
